# esophagus

Organism: Homo sapiens
Source: miEAA, TissueAtlas mature

microRNAs (875):
hsa-miR-3917 hsa-miR-1295b-3p hsa-miR-202-3p hsa-miR-3124-5p hsa-miR-455-5p hsa-miR-3937 hsa-miR-1227-5p hsa-miR-127-3p hsa-miR-718 hsa-miR-563 hsa-miR-26a-5p hsa-miR-3646 hsa-miR-5571-5p hsa-miR-3155a hsa-miR-1237-3p hsa-miR-378c hsa-miR-4725-3p hsa-miR-4506 hsa-miR-3189-5p hsa-miR-3135b hsa-miR-4436a hsa-miR-136-5p hsa-miR-4284 hsa-miR-129-5p hsa-miR-517-5p
hsa-miR-296-5p hsa-miR-3714 hsa-miR-328-3p hsa-miR-4665-5p hsa-miR-4498 hsa-miR-3181 hsa-miR-130b-3p hsa-miR-431-5p hsa-miR-3197 hsa-miR-4646-3p hsa-miR-887-3p hsa-miR-4667-5p hsa-miR-454-3p hsa-miR-27b-3p hsa-miR-3907 hsa-miR-4750-5p hsa-miR-654-3p hsa-miR-1307-3p hsa-miR-4726-5p hsa-miR-4418 hsa-miR-106b-5p hsa-miR-2276-3p hsa-miR-6125 hsa-miR-4783-3p hsa-miR-21-5p
hsa-miR-874-3p hsa-miR-675-3p hsa-miR-4786-3p hsa-miR-509-5p hsa-miR-363-3p hsa-miR-3137 hsa-miR-1224-5p hsa-miR-628-3p hsa-miR-4666b hsa-miR-3162-3p hsa-miR-4739 hsa-miR-5581-5p hsa-miR-4770 hsa-miR-125a-5p hsa-miR-497-5p hsa-miR-769-5p hsa-miR-4444 hsa-miR-3918 hsa-miR-501-5p hsa-miR-373-3p hsa-miR-1914-3p hsa-miR-125b-1-3p hsa-miR-320c hsa-miR-3164 hsa-miR-485-3p
hsa-miR-1-3p hsa-let-7f-1-3p hsa-miR-1238-3p hsa-miR-4721 hsa-miR-1247-5p hsa-miR-4642 hsa-miR-885-5p hsa-miR-4296 hsa-miR-135a-3p hsa-miR-557 hsa-miR-374b-5p hsa-miR-4322 hsa-miR-3960 hsa-miR-30c-2-3p hsa-miR-17-3p hsa-miR-25-3p hsa-miR-5696 hsa-miR-3138 hsa-miR-572 hsa-miR-3120-3p hsa-miR-181a-5p hsa-miR-4688 hsa-miR-365a-5p hsa-miR-491-3p hsa-miR-4271
hsa-miR-940 hsa-miR-133a-3p hsa-miR-1307-5p hsa-miR-3130-3p hsa-miR-1181 hsa-miR-3663-5p hsa-miR-198 hsa-miR-374c-5p hsa-miR-5580-3p hsa-miR-345-3p hsa-miR-711 hsa-miR-4665-3p hsa-miR-29c-3p hsa-miR-6722-5p hsa-miR-4317 hsa-miR-4466 hsa-miR-193a-5p hsa-miR-3156-5p hsa-miR-574-5p hsa-miR-423-3p hsa-miR-1246 hsa-miR-197-3p hsa-miR-30a-3p hsa-miR-3680-3p hsa-miR-3689f
hsa-miR-670-5p hsa-miR-145-3p hsa-miR-3202 hsa-miR-4279 hsa-miR-4326 hsa-miR-642a-3p hsa-miR-370-3p hsa-miR-3972 hsa-let-7b-5p hsa-miR-193b-5p hsa-miR-2861 hsa-miR-22-3p hsa-miR-4659b-3p hsa-miR-6090 hsa-miR-138-5p hsa-miR-191-3p hsa-miR-32-3p hsa-miR-4725-5p hsa-miR-4323 hsa-miR-378b hsa-miR-138-2-3p hsa-miR-1321 hsa-miR-4800-5p hsa-miR-4451 hsa-miR-1202
hsa-miR-155-5p hsa-miR-4290 hsa-miR-939-3p hsa-miR-4633-5p hsa-miR-3692-5p hsa-miR-4433a-5p hsa-miR-130a-3p hsa-miR-4731-3p hsa-miR-4486 hsa-miR-4698 hsa-miR-24-3p hsa-miR-4253 hsa-miR-518c-5p hsa-miR-6503-5p hsa-miR-3184-3p hsa-miR-4695-5p hsa-miR-3189-3p hsa-miR-1915-5p hsa-miR-658 hsa-miR-3158-3p hsa-miR-2114-3p hsa-miR-6510-5p hsa-miR-937-5p hsa-miR-4534 hsa-miR-6085
hsa-miR-4422 hsa-miR-4483 hsa-miR-4324 hsa-miR-640 hsa-miR-28-5p hsa-miR-4463 hsa-miR-550a-5p hsa-miR-4700-3p hsa-miR-3663-3p hsa-miR-1273c hsa-miR-766-5p hsa-miR-614 hsa-miR-195-5p hsa-miR-6722-3p hsa-miR-3677-3p hsa-miR-650 hsa-miR-194-5p hsa-miR-4793-3p hsa-miR-4298 hsa-miR-4484 hsa-miR-4636 hsa-miR-3148 hsa-miR-3620-5p hsa-miR-4640-5p hsa-miR-4430
hsa-miR-1539 hsa-miR-378i hsa-miR-4468 hsa-miR-326 hsa-miR-103a-3p hsa-miR-1249-3p hsa-miR-3177-3p hsa-miR-4497 hsa-let-7f-5p hsa-let-7i-5p hsa-miR-4769-5p hsa-miR-1260a hsa-miR-6133 hsa-miR-99b-5p hsa-miR-320a-3p hsa-miR-663b hsa-miR-149-3p hsa-miR-4675 hsa-miR-302c-5p hsa-miR-4689 hsa-miR-4667-3p hsa-miR-4260 hsa-miR-6068 hsa-miR-148b-5p hsa-miR-5190
hsa-miR-3667-5p hsa-miR-5187-5p hsa-miR-432-5p hsa-miR-211-3p hsa-miR-4513 hsa-miR-494-3p hsa-miR-133b hsa-miR-3934-5p hsa-miR-19b-3p hsa-miR-6073 hsa-miR-181b-5p hsa-miR-4746-3p hsa-miR-4634 hsa-miR-141-3p hsa-miR-34c-3p hsa-miR-4481 hsa-miR-3926 hsa-miR-200a-5p hsa-miR-6165 hsa-miR-4649-3p hsa-miR-3186-3p hsa-miR-4494 hsa-miR-331-3p hsa-miR-362-3p hsa-miR-422a
hsa-miR-1972 hsa-miR-30e-3p hsa-miR-6515-5p hsa-miR-4793-5p hsa-miR-3659 hsa-miR-4717-3p hsa-miR-5196-5p hsa-miR-936 hsa-miR-15b-5p hsa-miR-5584-5p hsa-miR-663a hsa-miR-4697-3p hsa-miR-4767 hsa-miR-664b-5p hsa-miR-634 hsa-miR-1236-5p hsa-miR-4749-3p hsa-miR-204-3p hsa-miR-4763-5p hsa-miR-181c-5p hsa-miR-3190-5p hsa-miR-490-5p hsa-miR-206 hsa-miR-500a-5p hsa-miR-30c-5p
hsa-miR-378d hsa-miR-4478 hsa-miR-921 hsa-miR-126-5p hsa-miR-136-3p hsa-miR-4741 hsa-miR-4531 hsa-miR-513a-5p hsa-miR-486-5p hsa-miR-758-5p hsa-miR-623 hsa-miR-499a-5p hsa-miR-125b-2-3p hsa-miR-4535 hsa-miR-378j hsa-miR-125a-3p hsa-miR-4740-5p hsa-miR-320d hsa-miR-1323 hsa-miR-660-3p hsa-miR-95-3p hsa-miR-4695-3p hsa-miR-4664-3p hsa-miR-519e-5p hsa-miR-642b-3p
hsa-miR-4303 hsa-miR-3678-3p hsa-miR-520b-3p hsa-miR-342-3p hsa-miR-223-3p hsa-miR-361-3p hsa-miR-4280 hsa-miR-7-5p hsa-miR-5196-3p hsa-miR-98-5p hsa-miR-4314 hsa-miR-200b-3p hsa-miR-1910-5p hsa-miR-1295a hsa-miR-500b-5p hsa-miR-4758-5p hsa-miR-345-5p hsa-miR-3176 hsa-miR-1185-1-3p hsa-miR-3196 hsa-miR-3622b-5p hsa-miR-1470 hsa-miR-3155b hsa-miR-583 hsa-miR-483-5p
hsa-miR-5787 hsa-miR-128-3p hsa-miR-6500-5p hsa-miR-6129 hsa-miR-320e hsa-miR-4651 hsa-miR-3616-3p hsa-miR-5703 hsa-miR-4259 hsa-miR-4433a-3p hsa-miR-93-5p hsa-miR-662 hsa-miR-4644 hsa-miR-638 hsa-miR-205-3p hsa-miR-4274 hsa-miR-6127 hsa-miR-4281 hsa-miR-3689b-3p hsa-miR-4472 hsa-miR-200a-3p hsa-let-7g-5p hsa-miR-451a hsa-miR-5188 hsa-miR-4732-5p
hsa-miR-224-5p hsa-miR-4269 hsa-miR-1182 hsa-miR-652-5p hsa-miR-1285-5p hsa-miR-6507-5p hsa-miR-34b-5p hsa-miR-3614-5p hsa-miR-6717-5p hsa-miR-548ai hsa-miR-4743-5p hsa-miR-4784 hsa-miR-551b-3p hsa-miR-6724-5p hsa-miR-4690-5p hsa-miR-221-3p hsa-miR-630 hsa-miR-22-5p hsa-miR-4496 hsa-miR-1915-3p hsa-miR-4685-5p hsa-miR-4787-5p hsa-miR-30e-5p hsa-miR-4304 hsa-miR-5008-5p
hsa-miR-3132 hsa-miR-10b-3p hsa-miR-374a-5p hsa-miR-648 hsa-miR-192-5p hsa-miR-154-5p hsa-miR-6088 hsa-miR-1234-3p hsa-miR-6500-3p hsa-miR-1973 hsa-miR-140-5p hsa-miR-4707-5p hsa-miR-1825 hsa-miR-487b-3p hsa-miR-4312 hsa-miR-3190-3p hsa-miR-4716-3p hsa-miR-5090 hsa-miR-34a-5p hsa-miR-423-5p hsa-miR-330-3p hsa-miR-590-5p hsa-miR-107 hsa-miR-6515-3p hsa-miR-636
hsa-miR-376c-3p hsa-miR-15a-5p hsa-miR-484 hsa-miR-23c hsa-miR-4787-3p hsa-miR-4441 hsa-miR-939-5p hsa-miR-214-5p hsa-miR-3188 hsa-miR-215-5p hsa-miR-518b hsa-miR-1271-5p hsa-miR-4638-3p hsa-miR-3620-3p hsa-miR-3610 hsa-miR-3150b-5p hsa-miR-6081 hsa-miR-340-5p hsa-miR-3163 hsa-miR-4300 hsa-miR-4716-5p hsa-miR-4640-3p hsa-miR-4647 hsa-miR-4458 hsa-miR-4429
hsa-miR-3935 hsa-miR-4753-5p hsa-miR-4734 hsa-miR-6130 hsa-miR-378e hsa-miR-381-3p hsa-miR-151a-3p hsa-miR-184 hsa-miR-33a-5p hsa-miR-5739 hsa-miR-335-5p hsa-miR-4701-5p hsa-miR-4470 hsa-miR-4328 hsa-miR-3911 hsa-miR-1207-3p hsa-miR-520e-3p hsa-miR-4707-3p hsa-miR-4674 hsa-miR-16-5p hsa-miR-3679-5p hsa-miR-6511b-3p hsa-miR-5010-5p hsa-miR-5194 hsa-miR-92a-3p
hsa-miR-4538 hsa-miR-1469 hsa-miR-152-3p hsa-miR-4530 hsa-miR-409-3p hsa-miR-762 hsa-miR-564 hsa-miR-299-5p hsa-miR-4776-5p hsa-miR-582-5p hsa-miR-19a-3p hsa-miR-1207-5p hsa-miR-6508-5p hsa-miR-5195-5p hsa-miR-610 hsa-miR-4769-3p hsa-miR-770-5p hsa-miR-137-3p hsa-miR-493-3p hsa-miR-3161 hsa-miR-301a-3p hsa-miR-4638-5p hsa-miR-760 hsa-miR-362-5p hsa-miR-3158-5p
hsa-miR-6074 hsa-miR-129-2-3p hsa-miR-937-3p hsa-miR-4676-5p hsa-miR-512-3p hsa-miR-5100 hsa-miR-1266-5p hsa-miR-222-3p hsa-miR-125b-5p hsa-miR-124-3p hsa-miR-99a-5p hsa-miR-602 hsa-miR-5003-3p hsa-miR-4728-3p hsa-miR-6503-3p hsa-miR-138-1-3p hsa-miR-508-5p hsa-miR-129-1-3p hsa-miR-5003-5p hsa-miR-3621 hsa-miR-3194-5p hsa-miR-4655-5p hsa-miR-1208 hsa-miR-4763-3p hsa-miR-5708
hsa-miR-3648 hsa-miR-769-3p hsa-miR-376a-3p hsa-miR-3665 hsa-miR-652-3p hsa-miR-934 hsa-miR-2117 hsa-miR-3125 hsa-miR-4714-5p hsa-miR-1237-5p hsa-miR-17-5p hsa-miR-4436b-5p hsa-miR-151b hsa-miR-660-5p hsa-miR-1229-5p hsa-miR-6511b-5p hsa-miR-378g hsa-miR-2116-3p hsa-miR-516a-5p hsa-miR-1236-3p hsa-miR-1261 hsa-miR-425-5p hsa-miR-148a-3p hsa-miR-4257 hsa-miR-4443
hsa-miR-3195 hsa-miR-98-3p hsa-miR-4465 hsa-miR-1183 hsa-miR-297 hsa-miR-3198 hsa-miR-548am-5p hsa-miR-1291 hsa-let-7a-5p hsa-miR-4788 hsa-miR-6511a-3p hsa-miR-4313 hsa-miR-199b-5p hsa-miR-4659a-3p hsa-miR-1587 hsa-miR-145-5p hsa-miR-513b-5p hsa-miR-30b-3p hsa-miR-4440 hsa-miR-378f hsa-miR-5572 hsa-miR-4421 hsa-miR-4673 hsa-miR-625-3p hsa-miR-132-3p
hsa-miR-3131 hsa-miR-24-1-5p hsa-miR-1305 hsa-miR-10a-5p hsa-miR-338-3p hsa-miR-501-3p hsa-miR-1238-5p hsa-miR-526b-5p hsa-miR-3154 hsa-miR-498-5p hsa-miR-4515 hsa-miR-1281 hsa-miR-4522 hsa-let-7c-5p hsa-miR-3938 hsa-miR-6083 hsa-miR-3617-5p hsa-miR-4482-3p hsa-miR-23a-5p hsa-miR-337-3p hsa-miR-187-5p hsa-miR-4755-3p hsa-miR-4436b-3p hsa-miR-601 hsa-miR-4648
hsa-miR-199a-5p hsa-miR-361-5p hsa-miR-6124 hsa-miR-3679-3p hsa-miR-424-3p hsa-miR-3675-3p hsa-miR-6084 hsa-miR-6716-3p hsa-miR-1471 hsa-miR-5587-5p hsa-miR-877-5p hsa-miR-4652-3p hsa-miR-20b-5p hsa-miR-195-3p hsa-miR-410-3p hsa-miR-4785 hsa-miR-4738-3p hsa-miR-492 hsa-miR-3944-5p hsa-miR-4446-3p hsa-miR-5001-5p hsa-miR-30b-5p hsa-miR-539-5p hsa-miR-1180-3p hsa-miR-27a-3p
hsa-miR-664a-3p hsa-miR-4632-5p hsa-miR-933 hsa-miR-4505 hsa-miR-421 hsa-miR-4499 hsa-miR-298 hsa-miR-186-5p hsa-miR-100-5p hsa-miR-4533 hsa-miR-4519 hsa-miR-371a-5p hsa-miR-4526 hsa-miR-4646-5p hsa-miR-142-3p hsa-miR-532-5p hsa-miR-30c-1-3p hsa-miR-3976 hsa-miR-3185 hsa-miR-18b-3p hsa-miR-574-3p hsa-miR-2278 hsa-miR-143-3p hsa-miR-185-5p hsa-miR-219a-5p
hsa-miR-9-3p hsa-miR-4669 hsa-miR-9-5p hsa-miR-6131 hsa-miR-181d-5p hsa-miR-3121-3p hsa-miR-139-3p hsa-miR-29c-5p hsa-miR-4778-5p hsa-miR-3177-5p hsa-miR-210-3p hsa-miR-10b-5p hsa-miR-200c-3p hsa-miR-532-3p hsa-miR-143-5p hsa-miR-3180 hsa-miR-6511a-5p hsa-miR-33b-3p hsa-miR-1228-5p hsa-miR-514b-5p hsa-miR-3934-3p hsa-miR-365a-3p hsa-let-7d-5p hsa-miR-595 hsa-miR-4758-3p
hsa-miR-708-5p hsa-miR-23b-3p hsa-miR-4291 hsa-miR-617 hsa-miR-483-3p hsa-miR-502-3p hsa-miR-1306-3p hsa-miR-4261 hsa-miR-30a-5p hsa-miR-4682 hsa-miR-3174 hsa-miR-324-3p hsa-miR-542-5p hsa-miR-424-5p hsa-miR-4267 hsa-miR-4713-3p hsa-miR-30d-5p hsa-miR-1247-3p hsa-miR-211-5p hsa-miR-5189-5p hsa-miR-3940-5p hsa-miR-6086 hsa-miR-4773 hsa-miR-324-5p hsa-miR-4655-3p
hsa-miR-3945 hsa-miR-3622a-5p hsa-miR-151a-5p hsa-miR-1303 hsa-miR-4487 hsa-miR-5006-5p hsa-miR-149-5p hsa-miR-2681-5p hsa-miR-23a-3p hsa-miR-622 hsa-miR-3652 hsa-miR-4672 hsa-let-7e-5p hsa-miR-126-3p hsa-miR-1227-3p hsa-miR-3605-5p hsa-miR-6075 hsa-miR-6512-5p hsa-miR-664a-5p hsa-miR-6132 hsa-miR-4428 hsa-miR-3147 hsa-miR-2277-3p hsa-miR-4701-3p hsa-miR-6069
hsa-miR-513c-5p hsa-miR-148b-3p hsa-miR-5088-5p hsa-miR-1226-5p hsa-miR-4733-5p hsa-miR-3149 hsa-miR-605-5p hsa-miR-204-5p hsa-miR-365b-5p hsa-miR-7-1-3p hsa-miR-3666 hsa-miR-490-3p hsa-miR-598-3p hsa-miR-29b-3p hsa-miR-4485-3p hsa-miR-1268b hsa-miR-665 hsa-miR-377-3p hsa-miR-139-5p hsa-miR-4315 hsa-miR-150-5p hsa-miR-766-3p hsa-miR-3682-3p hsa-miR-101-3p hsa-miR-134-5p
hsa-miR-378a-5p hsa-miR-4748 hsa-miR-659-3p hsa-miR-6716-5p hsa-miR-550b-2-5p hsa-miR-654-5p hsa-miR-4270 hsa-miR-4425 hsa-miR-4449 hsa-miR-3654 hsa-miR-1299 hsa-miR-4488 hsa-miR-584-5p hsa-miR-4251 hsa-miR-1225-5p hsa-miR-371b-5p hsa-miR-20a-5p hsa-miR-4442 hsa-miR-5010-3p hsa-miR-338-5p hsa-miR-4657 hsa-miR-1276 hsa-miR-2467-3p hsa-miR-146b-5p hsa-miR-4516
hsa-miR-1229-3p hsa-miR-21-3p hsa-miR-4660 hsa-miR-4286 hsa-miR-5585-3p hsa-miR-3187-5p hsa-miR-1203 hsa-miR-1285-3p hsa-miR-4489 hsa-miR-144-3p hsa-miR-28-3p hsa-miR-150-3p hsa-miR-4514 hsa-miR-3713 hsa-miR-1228-3p hsa-miR-3660 hsa-miR-4310 hsa-miR-3180-5p hsa-miR-631 hsa-miR-5093 hsa-miR-193b-3p hsa-miR-31-5p hsa-miR-551b-5p hsa-miR-1909-5p hsa-miR-214-3p
hsa-miR-4654 hsa-miR-513a-3p hsa-miR-2392 hsa-miR-4502 hsa-miR-212-3p hsa-miR-1268a hsa-miR-3651 hsa-miR-199a-3p hsa-miR-335-3p hsa-miR-425-3p hsa-miR-188-5p hsa-miR-382-5p hsa-miR-4749-5p hsa-miR-6089 hsa-miR-122-5p hsa-miR-26b-5p hsa-miR-3162-5p hsa-miR-193a-3p hsa-miR-3650 hsa-miR-4697-5p hsa-miR-1260b hsa-miR-4476 hsa-miR-6718-5p hsa-miR-339-3p hsa-miR-510-5p
hsa-miR-4728-5p hsa-miR-452-5p hsa-miR-140-3p hsa-miR-3180-3p hsa-miR-4727-3p hsa-miR-500a-3p hsa-miR-142-5p hsa-miR-4492 hsa-miR-3064-5p hsa-miR-99b-3p hsa-miR-4768-3p hsa-miR-505-3p hsa-miR-4539 hsa-miR-4687-3p hsa-miR-1233-5p hsa-miR-4294 hsa-miR-518a-5p hsa-miR-4450 hsa-miR-4282 hsa-miR-629-3p hsa-miR-1275 hsa-miR-320b hsa-miR-4507 hsa-miR-548q hsa-let-7b-3p
hsa-miR-3127-5p hsa-miR-10a-3p hsa-miR-197-5p hsa-miR-203a-3p hsa-miR-4299 hsa-miR-516b-5p hsa-miR-1304-3p hsa-miR-4462 hsa-miR-495-3p hsa-miR-3925-5p hsa-miR-378a-3p hsa-miR-4710 hsa-miR-4745-5p hsa-miR-5684 hsa-miR-3187-3p hsa-miR-525-5p hsa-miR-550a-3-5p hsa-miR-664b-3p hsa-miR-4653-3p hsa-miR-575 hsa-miR-5700 hsa-miR-4327 hsa-miR-146a-5p hsa-miR-4706 hsa-miR-373-5p
hsa-miR-4715-5p hsa-miR-6507-3p hsa-miR-3173-3p hsa-miR-200b-5p hsa-miR-205-5p hsa-miR-520d-3p hsa-miR-671-5p hsa-miR-6076 hsa-miR-1287-5p hsa-miR-5195-3p hsa-miR-1290 hsa-miR-6126 hsa-miR-218-5p hsa-miR-1185-2-3p hsa-miR-3141 hsa-miR-4447 hsa-miR-1288-3p hsa-miR-4455 hsa-miR-29a-3p hsa-miR-4656 hsa-miR-4306 hsa-miR-765 hsa-miR-4746-5p hsa-miR-4508 hsa-miR-6509-5p
